GO term: transepithelial transport
Species: Canis lupus familiaris
Database: Gene Ontology annotations
Description: The directed movement of a substance from one side of an epithelium to the other.
Identifier: GO:0070633
Parent terms: is a transport
Child terms with annotated genes: transepithelial chloride transport (3); epithelial fluid transport (5); transepithelial ammonium transport (4)
Aspect: biological process
Evidence codes: IEA electronic annotation

Genes annotated directly: involved in, IEA (9):
ABCB1 ABCC1 CXADR GOLGA1 PARP12 SLC1A2 SLC1A3 SLC1A6 SLC1A7

Further genes annotated to more specific terms (11):
- AHCYL1 (adenosylhomocysteinase like 1)
- AQP1 (aquaporin 1)
- CELSR3 (cadherin EGF LAG seven-pass G-type receptor 3)
- CFTR (CF transmembrane conductance regulator)
- CLDN18 (claudin 18)
- OSTM1 (osteoclastogenesis associated transmembrane protein 1)
- PKP1 (plakophilin 1)
- RHBG (Rh family B glycoprotein)
- RHCG (Rh family C glycoprotein)
- SLC12A2 (solute carrier family 12 member 2)
- SLC9A4 (solute carrier family 9 member A4)
